Organism: Homo sapiens
Source: ChEA3 tissue library, osteoblast
Content: genes co-expressed with the factor in samples of this tissue

Co-expressed genes (300):
STRC, RP11-47I22.4, PCDHA4, LY9, ALDH8A1, TERB1, GLIPR1L2, C4orf36, FCAR, PGM5P2, WDPCP, GOLGA8R, CFAP54, FSIP2, FAM241A, OPHN1, KIAA1328, CALB1, TBC1D8B, MIPOL1, FAM228B, CYSLTR1, KPNA5, SLC44A3-AS1, TMEM212,
ATXN3, TMEM182, ATP1A4, MGAT4C, PIGR, RP11-124D2.7, AP005901.1, NIBAN3, HLA-DQA1, TMEM45A, ASTN2, MAB21L3, ATAD3C, CRX, ATP9B, RP11-307A17.2, RP11-308D16.2, HERC2P8, RASEF, FAM221A, PGPEP1, RP11-74M13.4, RP5-1000K24.2, COL28A1, RP11-586D19.1,
PARP15, SPN, OPRD1, SLC35E3, NMNAT1, SULT1B1, SLC27A5, HERC2P5, NOS2P3, RP11-10O17.1, ZC3H11D, SLC24A4, SPINK9, KCNJ5, CYP3A5, ZNF713, RPAP2, MORC4, FRK, PLIN5, LINC02898, KLHL6, RP11-153I24.5, NANOG, ZNF383,
NUGGC, IQANK1, SVOP, ZNF554, HAMP, SPP2, GYG2P1, SACK1F, DPY19L2P2, ZNF26, GFI1B, LRRTM4, SHISA9, ZNF556, ZNF766, MRPS17P1, CA5A, MDS2, MTND4P30, MYH7B, TRPM8, SNTG1, OR4A14P, ZNF716, TRIM73,
LILRA2, AL136097.1, RP11-153M7.3, CFAP97D1, RP11-287F9.1, CD22, AC010287.1, YWHAQP5, NOS1, IL40, RP11-270M14.1, FCRL2, VWA5B1, CCDC125, ZC3H12D, SLC4A5, C2CD3, RASSF6, SLCO1A2, HP, ITGAL, RP11-529J17.3, MUC5B, ELOCP33, GP2,
GNRHR2, CLNK, ZBTB8B, KRT18P1, TLR7, LIN28A, UNC80, CATSPERG, CRIPTO, LRRC74B, RP11-398A8.1, SEC14L6, IL12RB1, RP11-536C10.3, AC073333.1, KIR3DX1, SLC19A4P, TTC6, PRND, FGD2, FUT6, TMEM105, AL353898.1, REXO1L1P, GDA,
SFTPB, MROH7, RP11-221H10.1, VAV1, RP11-402K9.1, PTK6, ATP10B, ASB18, IDO2, SSTR2, SYTL1, BEND2, AGXT, RP11-589C21.1, IGHVII-20-3, HRG, ADRA1A, CYP4F8, MACC1, MYO15A, CTB-167G5.6, CT476828.21, CT476828.5, GRAMD4P3, CDH7,
ZNF665, NLRP12, SH2D3A, SV2B, RP11-361A23.3, TRBV6-8, AC073065.3, CAPN12, RP11-347H15.1, OR11H1, BCL2L15, KIF6, ZNF7, SGSM1, GABRP, REDIC1, AC156455.2, GOLGA6L7, BP-2168N6.1, AC002486.2, AKIRIN2P1, IGKV1OR22-1, IPPKP1, MTCO1P4, RP11-399F4.1,
RP4-717M23.2, EPHA10, SLC26A8, HNRNPA1P54, ZNF891, RP11-748L13.2, CYP4B1, CD300LG, AC017081.2, KRT18P40, SLC29A4P2, RP11-331G2.6, CFAP74, AKR1D1P1, RNF125, TMPRSS3, KLK10, GUSBP3, ADGRD2, DUX4L17, AC004824.1, AC004824.2, SAG, AC090154.1, CTD-2521M24.4,
DDX25, IL10, NOPCHAP1, SLC25A45, RP13-643D4.1, RP4-569D19.5, SLC36A2, CH17-184J24.1, ADIPOQ, RP11-62G11.1, HSD17B13, USP17L27, USP17L28, USP17L29, USP17L30, SLA2, MS4A4E, PIGL, TMEM266, ROCK1P1, IYD, CDK5P1, CCDC198, CTD-2022H16.1, MTND4P11,
A2ML1, MPIG6B, HBM, PNPLA1, CYP2B6, ZNF652P1, SIDT1, TPSB2, GSG1, PRSS40A, DNAH9, GPR142, TATDN2P1, AL691477.1, CES3, TMEM225, RP11-69A21.2, DNAH2, SLC14A2, NWD1, GOLGA6L22, RP11-804M7.1, MC2R, GRM6, KLRD1,
MCF2L2, NIFKP8, RP11-382D8.5, SLC22A20P, SRRM4, SMIM31, PGA3, CTB-88F18.2, MTND4P8, MUC6, USP17L22, KB-1562D12.2, RP11-568G20.2, FAM231C, KIR2DL4, C16orf82, CD209, IZUMO2, RP1L1, LACTBL1, AGBL1, RP11-188P8.3, ANP32CP, AL023806.1, IGHV3OR16-13

Transcription factor: ZNF793 (zinc finger protein 793)
